Organism: Homo sapiens
Source: ChEA3 tissue library, osteoblast
Content: genes co-expressed with the factor in samples of this tissue

Co-expressed genes (300):
TNFSF18, KCNS1, SYT12, BACE2, RP11-1212A22.4, ZNF365, DRC11, CCN6, CYP4F35P, ILDR2, FAM157A, C3orf80, RP11-34P13.16, MT-ND6, FAM231D, GOLGA8N, SPP1, NBEAP3, ZNF117, MYO1D, IL34, RP11-206L10.2, RP13-104F24.3, CTLA4, MAST2,
DUXAP8, ANKRD30BP1, BCO2, RP13-104F24.1, HSPA12A, LCNL1, PABPC1L, PRCD, NDST2, RP11-34P13.15, RP11-757O6.6, ZNF600, GAS7, RBM22P3, SLC22A15, AC016582.2, SH3TC1, HLA-DRB5, PLEKHA7, TMEM150A, ZSCAN18, ACAD8, DENND6B, CLBA1, P2RX6,
ARVCF, APOL1, VEGFB, KRTAP5-9, CD74, NINJ2, HOXC8, MXRA5Y, SEMA3C, AC008810.1, AL135745.1, TMEM255B, PPIP5K1, HEXA, INA, IL16, HLA-DRB1, SPTBN4, CCDC191, CH17-5A7.1, IQSEC2, CCDC158, NPIPA1, ROS1, RP11-309L24.4,
TRIM66, DCDC2, EGFLAM, CRMP1, MYL5, STARD5, AC255093.2, UNC5B, GLB1L2, CCDC154, RP11-927P21.5, RHOT1P1, MAST3, ACCS, TTC21A, HLA-DRB7, LUM, HRK, ITPR3, SPATA9, HCN3, SH3BGR, PLA2G5, HLA-DPA1, ZNF415,
AL589743.1, LAT, CH507-42P11.8, ATP6V0A1, MT-ND5, RP11-411B10.5, CTD-2287O16.1, ITGB2, PTTG1IP, SLC49A3, HLA-DRB8, RPS23P8, MZF1, GBA1LP, UPP1, RP4-800G7.2, TAMALIN, HOXC9, MT-ND3, ADO, FRMD7, RP11-536C10.19, CELF6, CHST13, GAS6,
TPP1, ECHDC2, RPL36AP6, GLRB, RP1-200G19.1, IBSP, MED15P6, FERD3L, RANBP3L, NBPF12, MAN1B1, LLNLF-173C4.1, ZNF83, SPTBN5, OOEP, GOLGA8J, VDR, MT-ND4L, ZNF23, TRIM54, SH3BP5, TMEM63B, KCTD7, TIMM8AP1, SPRR2D,
SAMD4B, RP11-49C9.2, NPIPP1, GJB2, VARS2, QRICH2, VAC14, RP11-295K3.1, GALNT16, SETD4, EXTL1, CTSZ, GTF2IP20, FRG1GP, BTBD19, ENPP5, MEGF6, GBA1, KLKB1, FADS3, ACAD11, SPAG17, RP11-75L1.2, FLVCR2, KIAA1549,
EZH1, NTM, AC114755.4, ZNF404, AGAP6, NECTIN4, IDS, ZNF577, TNK2, ABCA2, NAGLU, SERPINE2, COL15A1, SYNE4, GTPBP2, COL10A1, CYB5D1, SNX18P26, USP32P3, CTSD, CHPF, ZNF320, PLEKHH2, MED15P1, COMP,
NFE2L1, GOLGA8M, AQP1, ZNF135, SCAND2P, MT-CO3, CSAD, CPNE7, ZBTB7C, SLC2A11, KCP, CEMP1, RHBDF1, ANGPTL5, HYDIN2, SLC25A37, RASA1, TMPRSS9, IDUA, ZFAND5, MED15P7, CTAGE4, GOLGA8B, TTLL3, CST6,
MT-ATP6, RP11-803A13.1, SIRT7, KLHL3, ANKRD29, GSAP, SLC38A10, DNM1P33, RP11-536C10.10, LRRC37A13P, SKAP2, NF1P4, RP11-32B5.1, HHIPL1, ANKRD20A5P, GGCX, CREG1, FTCDNL1, MARF1, ITGB5, RABL2B, CTD-2331H12.5, MCOLN3, CDK3, DUXAP9,
HERC2P9, KHDC4, IRX3, INTS3, HOOK2, AP1G2, RP11-96J15.2, IFITM10, ZNF528, NLRP10, ZNF432, IQCJ, LRRC37A3, CD80, RP11-443P15.2, ALOX12, HLA-DRA, HCG4, FAM156A, RP11-92C4.4, SLC9A1, NBR2, LA16C-60H5.7, DUSP6, ERV3-1,
EME2, CMAHP, ZFYVE28, NHLRC3, TP63, MAN2A2, ARHGEF5, FHIP1B, MTRNR2L4, EEIG1, PLXNA3, THTPA, HFE, UBE2G2, TBX19, NPAS1, ITGA11, FLYWCH1, ARHGAP27, KCNK15, EFHD1, RFPL4AP3, KRT31, KIAA1671, MAPK8IP3

Transcription factor: EGR2 (early growth response 2)
